Organism: Aspergillus nidulans FGSC A4
Source: Gene Ontology annotations
Aspect: molecular function
Evidence codes: IBA biological aspect of ancestor; IEA electronic annotation

Genes annotated directly: enables, IEA (28):
- ANIA_10990 (dihydrodipicolinate synthase family protein)
- ANIA_08380 (uncharacterized protein)
- ANIA_04772 (uncharacterized protein)
- ANIA_06639 (putative 2-methylcitrate dehydratase mcdB)
- ANIA_06742 (putative salicylate hydroxylase)
- ANIA_06029 (dihydrodipicolinate synthase family protein)
- ANIA_05544 (HpcH/HpaI aldolase family protein)
- ausL
- ANIA_02859 (dihydrodipicolinate synthase family protein)
- ANIA_00190 (tRNA splicing endonuclease subunit SEN34)
- ANIA_05426 (threonine aldolase family protein)
- ANIA_01619 (protein mcdA)
- ANIA_07929 (dihydrodipicolinate synthase family protein)
- ANIA_01594 (uncharacterized protein)
- ANIA_09012 (dihydrodipicolinate synthase family protein)
- ANIA_01651 (uncharacterized protein)
- ANIA_03252 (uncharacterized protein)
- ANIA_11135 (prephenate dehydratase PHA2)
- AN1503
- ANIA_07940 (uncharacterized protein)
- ANIA_08144 (uncharacterized protein)
- hxB (protein hxB)
- ANIA_07564 (threonine aldolase GLY1)
- ANIA_08707 (fumarase FUM1)
- ANIA_03629 (putative formamidopyrimidine-DNA glycosylase)
- ANIA_00617 (dihydrodipicolinate synthase family protein)
- ANIA_03701 (HpcH/HpaI aldolase family protein)
- ANIA_02728 (dihydrodipicolinate synthase family protein)

Genes annotated directly: enables, IBA (4):
ANIA_03805 ANIA_06151 ANIA_06882 ANIA_09369

Further genes annotated to more specific terms (187):
acoA, acoB, acuD, acuF, ade13, AN11015, AN1805, AN5994, ANIA_00050, ANIA_00080, ANIA_00356, ANIA_00387, ANIA_00502, ANIA_00613, ANIA_00681, ANIA_00744, ANIA_00910, ANIA_00919, ANIA_00947, ANIA_00967, ANIA_00968, ANIA_01291, ANIA_01403, ANIA_01446, ANIA_01480,
ANIA_01723, ANIA_01767, ANIA_01888, ANIA_01989, ANIA_02091, ANIA_02118, ANIA_02121, ANIA_02334, ANIA_02525, ANIA_02537, ANIA_02564, ANIA_02577, ANIA_02580, ANIA_02733, ANIA_02875, ANIA_02896, ANIA_02914, ANIA_02988, ANIA_03031, ANIA_03277, ANIA_03314, ANIA_03558, ANIA_03601, ANIA_03626, ANIA_03704,
ANIA_03782, ANIA_03830, ANIA_03846, ANIA_03866, ANIA_03897, ANIA_03950, ANIA_04153, ANIA_04161, ANIA_04174, ANIA_04217, ANIA_04305, ANIA_04415, ANIA_04714, ANIA_04913, ANIA_04979, ANIA_05000, ANIA_05191, ANIA_05273, ANIA_05295, ANIA_05300, ANIA_05359, ANIA_05444, ANIA_05447, ANIA_05497, ANIA_05611,
ANIA_05672, ANIA_05695, ANIA_05731, ANIA_05820, ANIA_05940, ANIA_06032, ANIA_06035, ANIA_06075, ANIA_06105, ANIA_06227, ANIA_06276, ANIA_06403, ANIA_06421, ANIA_06682, ANIA_06723, ANIA_06796, ANIA_07113, ANIA_07140, ANIA_07164, ANIA_07278, ANIA_07358, ANIA_07385, ANIA_07471, ANIA_07594, ANIA_07642,
ANIA_07752, ANIA_07873, ANIA_07989, ANIA_08231, ANIA_08255, ANIA_08396, ANIA_08442, ANIA_08497, ANIA_08886, ANIA_08899, ANIA_08917, ANIA_09041, ANIA_09131, ANIA_09297, ANIA_09314, ANIA_09408, ANIA_09425, ANIA_10214, ANIA_10218, ANIA_10282, ANIA_10287, ANIA_10299, ANIA_10368, ANIA_10455, ANIA_10544,
ANIA_10599, ANIA_10619, ANIA_10700, ANIA_10797, ANIA_10879, ANIA_10978, ANIA_11038, ANIA_11039, ANIA_11114, ANIA_11129, ANIA_11161, ANIA_11168, aromA, cbf5, coq4, cyaA, cyn1, cysD, echA, enoA, his3, ilv3, ilv3B, ilv3C, luA,
lysF, mclA, mde1, metG, mfp, mvd1, orsB, pdcA, pelA, pelB, pelC, pelD, pelF, pkiC, plyA, plyB, plyC, plyD, plyE, plyF, plyG, plyH, PSD2, pyrG, pyroA,
qutE, qutR, rglA, rglB, rglC, rhgA, rny1, stcK, stcN, trpB, trpC, trpE

GO term: lyase activity
Catalysis of the cleavage of C-C, C-O, C-N and other bonds by other means than by hydrolysis or oxidation, or conversely adding a group to a double bond. They differ from other enzymes in that two substrates are involved in one reaction direction, but only one in the other direction. When acting on the single substrate, a molecule is eliminated and this generates either a new double bond or a new ring.
Identifier: GO:0016829
Parent terms: is a catalytic activity
Child terms with annotated genes: protoporphyrin ferrochelatase activity (1); carbon-carbon lyase activity (61); carbon-oxygen lyase activity (94); carbon-nitrogen lyase activity (21); carbon-sulfur lyase activity (26); phosphorus-oxygen lyase activity (8); protein-DNA covalent cross-linking activity (1)
